Compound: SOPHOFLAVESCENOL
Species: Homo sapiens
Database: DSigDB
Evidence: Therapeutic Target Database

Inhibitor (4):
- PDE4A (phosphodiesterase 4A)
- PDE3A (phosphodiesterase 3A)
- PDE4B (phosphodiesterase 4B)
- PDE5A (phosphodiesterase 5A)
